Organism: Homo sapiens
Source: Harmonizome dataset CCLE Cell Line Gene Mutation Profiles
Set type: cell line
Association: gene-cell line associations by mutation of gene in cell line
Measurement: gene mutation by hybrid capture sequencing

Genes (97):
- FOXO3 (forkhead box O3)
- NEK3 (NIMA related kinase 3)
- MYLK (myosin light chain kinase)
- TRIM37 (tripartite motif containing 37)
- MECOM (MDS1 and EVI1 complex locus)
- MUC1 (mucin 1, cell surface associated)
- CEP43 (centrosomal protein 43)
- COQ8A (coenzyme Q8A)
- PDGFRA (platelet derived growth factor receptor alpha)
- MLLT3 (MLLT3 super elongation complex subunit)
- BLNK (B cell linker)
- ALK (ALK receptor tyrosine kinase)
- FOXP1 (forkhead box P1)
- PIK3R1 (phosphoinositide-3-kinase regulatory subunit 1)
- TP63 (tumor protein p63)
- CDK12 (cyclin dependent kinase 12)
- AKAP12 (A-kinase anchoring protein 12)
- IL21R (interleukin 21 receptor)
- CNTN6 (contactin 6)
- TOP2B (DNA topoisomerase II beta)
- FLI1 (Fli-1 proto-oncogene, ETS transcription factor)
- MAP3K14 (mitogen-activated protein kinase kinase kinase 14)
- RAPGEF2 (Rap guanine nucleotide exchange factor 2)
- VEGFC (vascular endothelial growth factor C)
- PDE4DIP (phosphodiesterase 4D interacting protein)
- AKAP9 (A-kinase anchoring protein 9)
- ETV1 (ETS variant transcription factor 1)
- EPHA6 (EPH receptor A6)
- POMK (protein O-mannose kinase)
- PML (PML nuclear body scaffold)
- NCAM1 (neural cell adhesion molecule 1)
- GRIN2B (glutamate ionotropic receptor NMDA type subunit 2B)
- NR1H2 (nuclear receptor subfamily 1 group H member 2)
- TRPS1 (transcriptional repressor GATA binding 1)
- SDHC (succinate dehydrogenase complex subunit C)
- PIP4K2C (phosphatidylinositol-5-phosphate 4-kinase type 2 gamma)
- ADGRG4 (adhesion G protein-coupled receptor G4)
- EP300 (EP300 lysine acetyltransferase)
- RECQL4 (RecQ like helicase 4)
- KLK7 (kallikrein related peptidase 7)
- TGFB3 (transforming growth factor beta 3)
- PIK3C2G (phosphatidylinositol-4-phosphate 3-kinase catalytic subunit type 2 gamma)
- NRK (Nik related kinase)
- MAP3K1 (mitogen-activated protein kinase kinase kinase 1)
- CLTCL1 (clathrin heavy chain like 1)
- CHD1 (chromodomain helicase DNA binding protein 1)
- STRADA (STE20 related adaptor alpha)
- CHD8 (chromodomain helicase DNA binding protein 8)
- SMAD4 (SMAD family member 4)
- URB2 (URB2 ribosome biogenesis homolog)
- CREB3L2 (cAMP responsive element binding protein 3 like 2)
- ERCC6 (ERCC excision repair 6, chromatin remodeling factor)
- RPGRIP1 (RPGR interacting protein 1)
- CIT (citron rho-interacting serine/threonine kinase)
- USP6 (ubiquitin specific peptidase 6)
- KLF6 (KLF transcription factor 6)
- CACNB2 (calcium voltage-gated channel auxiliary subunit beta 2)
- RBPJ (recombination signal binding protein for immunoglobulin kappa J region)
- KMT2C (lysine methyltransferase 2C)
- PTPRU (protein tyrosine phosphatase receptor type U)
- PIK3C2A (phosphatidylinositol-4-phosphate 3-kinase catalytic subunit type 2 alpha)
- MAP3K5 (mitogen-activated protein kinase kinase kinase 5)
- STAT5A (signal transducer and activator of transcription 5A)
- HAPLN1 (hyaluronan and proteoglycan link protein 1)
- UNC79 (unc-79 subunit of NALCN channel complex)
- CARD10 (caspase recruitment domain family member 10)
- NFIA (nuclear factor I A)
- BLM (BLM RecQ like helicase)
- PTCH1 (patched 1)
- ABL2 (ABL proto-oncogene 2, non-receptor tyrosine kinase)
- WNK2 (WNK lysine deficient protein kinase 2)
- GRIA3 (glutamate ionotropic receptor AMPA type subunit 3)
- CDC42BPG (CDC42 binding protein kinase gamma)
- DPYD (dihydropyrimidine dehydrogenase)
- MAML3 (mastermind like transcriptional coactivator 3)
- TG (thyroglobulin)
- BCR (BCR activator of RhoGEF and GTPase)
- TAOK3 (TAO kinase 3)
- NCOA3 (nuclear receptor coactivator 3)
- SACS (sacsin molecular chaperone)
- CSNK1A1L (casein kinase 1 alpha 1 like)
- DNAH8 (dynein axonemal heavy chain 8)
- TGFB2 (transforming growth factor beta 2)
- MCL1 (MCL1 apoptosis regulator, BCL2 family member)
- TMEM123 (transmembrane protein 123)
- ITGA10 (integrin subunit alpha 10)
- AXIN2 (axin 2)
- FGFR3 (fibroblast growth factor receptor 3)
- ADAM28 (ADAM metallopeptidase domain 28)
- HNF1A (HNF1 homeobox A)
- PAX3 (paired box 3)
- KRAS (KRas proto-oncogene, GTPase)
- EDN1 (endothelin 1)
- ILK (integrin linked kinase)
- MSH6 (mutS homolog 6)
- LRP1B (LDL receptor related protein 1B)
- PRKDC (protein kinase, DNA-activated, catalytic subunit)

Set: L33
Human pancreatic cancer cell line. (BRENDA Tissue and Enzyme Source Ontology, BTO_0004571)
